Organism: Homo sapiens
Source: ChEA3 tissue library, skin
Content: genes co-expressed with the factor in samples of this tissue

Co-expressed genes (300):
ECSCR, CDH5, MMRN1, PECAM1, GJA4, SEMA3G, GIMAP8, TIE1, PDE2A, ANGPT2, BCL6B, GRAP, ERG, GPIHBP1, RAMP3, CLDN5, CD34, RELN, LMO2, ROBO4, GIMAP1-GIMAP5, CETP, TM4SF18, VWFP1, GIMAP6,
CAVIN2, DIPK2B, GPR146, TAL1, ADGRF5, GIMAP4, PTPRB, PPP1R1A, RAMP2, HHIP, AOC3, TMEM235, PLSCR4, EFEMP1, AC112198.1, EMCN, EGFL7, ADIPOQ, FGD5, GIMAP7, MYZAP, FLT4, GIMAP5, ABCA4, SH2D3C,
SOX18, ESAM, VWF, S1PR1, TRARG1, MYCT1, BMP6, TSPAN12, ICAM2, KCNA5, PLA2G2A, ESM1, C1orf115, PDGFB, CIDEC, FLI1, CALCRL, RAI2, FABP4, CNN2P3, PROX1, PKHD1L1, FAM124B, CCL14, MAOB,
SORBS1, CCM2L, PLIN1, MYLK2, MGP, MMRN2, PTCHD3, OXGR1, CYP4X1, ADGRL4, RP11-693N9.2, MFNG, CD93, RP5-1052I5.2, RERGL, LRRC70, SPRY1, ITM2B, CYRIA, ELAPOR2, TXNDC5, ACKR1, SHE, CYYR1, TMEM88,
ALPK3, GPAM, CCL23, RP11-45H22.2, APLN, SCARF1, SCGB1D2, AVPR1A, TDRD10, TMEM100, KL, YPEL2, ATP6V0A4, HCRTR1, MYH11, BMX, TMEM132C, NOS3, REEP1, SLC12A2, LYVE1, ITM2A, PDCD4, TSPAN8, FOSL2,
NDRG4, GGTA1P, CPE, DOCK9, ARHGEF15, CASQ2, PCDHB4, SELP, FAM107A, ACVR1C, MCTP1, ID4, LVRN, PALMD, LEPR, RHOB, H3-3A, CYP2AC1P, DEPP1, NTRK2, ITGA9, TNFRSF11A, HEPN1, SH3BGRL2, GMFG,
KANK3, PPM1L, NPY1R, FAM13C, PPP1R1B, TEK, HOXD1, C7, CPEB3, THSD7A, EGR3, PCDH12, CXCR4, TCF15, SCGB2A2, BCL6, MAFB, NFIB, PTGER3, SH3D19, CCDC152, RP11-583F24.6, CLDN8, PTGDR, ETV3,
PHYHIPL, RMND5A, EGLN1, CCL15-CCL14, PRIMA1, CYP26B1, LCN6, SELENOP, DYSF, EDN1, TFF3, ANGPTL5, EBF1, SNRK, BCL11B, CHSY1, RP11-452N17.1, PARM1, HIPK1, PALD1, PCDHB10, GATM, NMNAT3, AC255361.1, CDR1,
MYOC, LGALS9DP, NFIA, HEY2, ATP1B1, FHL5, PCMTD1, TSPAN13, GASK1B, SCN7A, LIFR, PLN, SASH1, MPP7, CD9, MAF, AQP5, CSGALNACT1, AXIN2, ADH1B, LCE5A, WIF1, GPBP1L1, IL20RA, OR7E28P,
KLF11, CSF2RB, P2RY14, OTUD1, TM6SF1, APOD, PPP4R3A, PPARGC1A, GALNT1, TET3, VIP, NUDT4, RAPGEF4, CLINT1, HLF, HOPX, NEBL, AFF1, RTN1, PTPRE, LDB2, BTC, PLVAP, VN1R33P, PLEKHG1,
OTUD7A, SYNM, RP11-122G18.9, LRRC1, TSPAN7, RETREG1, FOXO1, TPRG1, AADACL2, N4BP2L1, ZDHHC14, LONRF1, HOXD8, MYLIP, ANGPTL1, ZNF273, NAB1, PROS1, TUSC1, DES, ENDOU, CD36, SLC19A2, PCDHB14, VPS36,
IL33, IL3RA, KRT77, NR4A2, PREX2, KMT2E, SUCNR1, GIPC2, PLEKHF2, MAP3K1, HIPK3, DSG1, SIAH1, RNF149, GCH1, LRATD1, GAS1, EXOC6, HAL, EXOC3L1, SPTBN1, MEF2C, NAP1L2, MRFAP1L1, RNASE6

Transcription factor: SOX17 (SRY-box transcription factor 17)
